# Protein-RNA Complex Disassembly (GO:0032988)

Organism: Homo sapiens
Source: Enrichr library GO Biological Process 2026
Set type: genes annotated to a Gene Ontology biological process
Resource: http://www.geneontology.org/

Genes (9):
- DNAJC17 (DnaJ heat shock protein family (Hsp40) member C17)
- DYRK3 (dual specificity tyrosine phosphorylation regulated kinase 3)
- FAF2 (Fas associated factor family member 2)
- KIF5B (kinesin family member 5B)
- KLC1 (kinesin light chain 1)
- TFIP11 (tuftelin interacting protein 11)
- TRIM21 (tripartite motif containing 21)
- VCP (valosin containing protein)
- ZFAND1 (zinc finger AN1-type containing 1)
